familial thoracic aortic aneurysm and aortic dissection
Homo sapiens, GenCC gene-disease validity submissions

Identifier: MONDO:0019625

Genes (22):
- ACTA2 (actin alpha 2, smooth muscle): supportive (autosomal dominant, Orphanet) PMID:20301299
- FOXE3 (forkhead box E3): moderate (unknown, ClinGen); supportive (autosomal dominant, Orphanet) PMID:26854927; limited (autosomal dominant, ClinGen) PMID:23715323 PMID:26854927
- PRKG1 (protein kinase cGMP-dependent 1): strong (unknown, ClinGen); supportive (autosomal dominant, Orphanet) PMID:23910461
- SMAD4 (SMAD family member 4): supportive (autosomal dominant, Orphanet) PMID:30809044
- EFEMP2 (EGF-like fibulin extracellular matrix protein 2): supportive (autosomal dominant, Orphanet) PMID:22440127
- THSD4 (thrombospondin type 1 domain containing 4): limited (autosomal dominant, Ambry Genetics); moderate (autosomal dominant, Franklin by Genoox) PMID:32855533; limited (autosomal dominant, ClinGen) PMID:19940141 PMID:23715323; supportive (autosomal dominant, Orphanet) PMID:32855533
- SMAD2 (SMAD family member 2): supportive (autosomal dominant, Orphanet) PMID:29967133
- TGFBR2 (transforming growth factor beta receptor 2): supportive (autosomal dominant, Orphanet) PMID:20301299
- FBN1 (fibrillin 1): definitive (unknown, ClinGen); supportive (autosomal dominant, Orphanet) PMID:20301299
- MYH11 (myosin heavy chain 11): definitive (unknown, ClinGen); supportive (autosomal dominant, Orphanet) PMID:20301299
- ELN (elastin): limited (autosomal dominant, Ambry Genetics)
- MAT2A (methionine adenosyltransferase 2A): limited (autosomal dominant, ClinGen) PMID:23715323 PMID:25557781
- FLNA (filamin A): limited (unknown, ClinGen)
- TGFB3 (transforming growth factor beta 3): limited (unknown, ClinGen); supportive (autosomal dominant, Orphanet) PMID:23824657 PMID:25835445
- HEY2 (hes related family bHLH transcription factor with YRPW motif 2): supportive (autosomal dominant, Orphanet) PMID:32820247
- BGN (biglycan): limited (unknown, ClinGen)
- SMAD3 (SMAD family member 3): supportive (autosomal dominant, Orphanet) PMID:20301299
- MYLK (myosin light chain kinase): strong (unknown, ClinGen); supportive (autosomal dominant, Orphanet) PMID:20301299
- LOX (lysyl oxidase): strong (unknown, ClinGen); supportive (autosomal dominant, Orphanet) PMID:26838787 PMID:27432961
- MFAP5 (microfibril associated protein 5): moderate (unknown, ClinGen); supportive (autosomal dominant, Orphanet) PMID:25434006
- TGFBR1 (transforming growth factor beta receptor 1): supportive (autosomal dominant, Orphanet) PMID:20301299
- TGFB2 (transforming growth factor beta 2): definitive (unknown, ClinGen); supportive (autosomal dominant, Orphanet) PMID:22772371
